Organism: Xenopus laevis
Source: Gene Ontology annotations
Aspect: biological process
Evidence codes: ISS sequence or structural similarity

Genes annotated directly (1):
- slc25a42.S (solute carrier family 25 member 42 S homeolog): acts upstream of or within, ISS

Further genes annotated to more specific terms (5):
slc25a5.L, slc25a47.L, slc25a4.L, slc25a5.S, slc25a4.S

GO term: ADP transport
The directed movement of ADP, adenosine diphosphate, into, out of or within a cell, or between cells, by means of some agent such as a transporter or pore.
Identifier: GO:0015866
Parent terms: is a purine ribonucleotide transport; is a adenine nucleotide transport
Child terms with annotated genes: mitochondrial ADP transmembrane transport (5)
